Organism: Homo sapiens
Source: CellMarker 2.0
Tissue: Pancreas
Condition: normal

Marker genes (1):
- CD9 (CD9 molecule): experiment (PMID 33096048)

Cell type: Beta-like cell, Pancreas
Papers: Single-Cell RNA-Seq Reveals that CD9 Is a Negative Marker of Glucose-Responsive Pancreatic β-like Cells Derived from Human Pluripotent Stem Cells. Stem cell reports 2020 (PMID 33096048)
